HCC70
Homo sapiens, Harmonizome dataset COSMIC Cell Line Gene Mutation Profiles

disease: primary ductal carcinoma (Cell Line Ontology, CLO_0003658)

Set type: cell line
Association: gene-cell line associations by mutation of gene in cell line
Measurement: gene mutation by data aggregation

Genes (355):
RIOK1, NCAPD2, UBAC1, NUDT4, RPL10A, STARD9, NPHP4, QRSL1, EML5, ZNF547, PHF3, CAPN15, SPATA31D4, ARHGEF6, PPP2R3A, ARFGEF2, METTL15, TIGD7, MAP9, ERBIN, PRP4K, PPP1R15A, TMOD1, HEATR1, LRRIQ1,
FHAD1, FRG1BP, PPARGC1A, SEC31A, VARS1, APOBEC3B, FRG1, HSPG2, TP53, UBXN11, DOCK9, FGD2, PHC1P1, SPATA31F2P, LPIN2, GTPBP4, FAM133B, RCAN2, SLTM, MXRA5, ZNF99, CENPU, ZBTB41, HYDIN, OGDHL,
FAF1, OR52N4, TBC1D4, MUC6, TCF4, DMBX1, LRRCC1, CEP104, HDX, SDK2, INO80, HRH4, SZRD1, EDNRA, UBXN8, DNAH5, DHX9, CDRT4, UBA3, CNOT10, GRIP2, NDST2, MYBPC3, KY, FAM27E2,
PDZD2, NACAD, PTGFRN, SPTBN2, LAMA1, STXBP1, MACF1, CLMN, PABIR3, DNAH6, AMPD3, ASH1L, OR10A7, ZNF860, PCLO, ZNF852, PTPRG, SIM1, NEFH, SLC9B1, SLC22A8, TNS2, ADAMTS5, RNF44, CNTNAP3,
GPD2, ZNF432, VWA5B1, EMILIN2, CDC27, APOBEC3F, ZNF563, PPP1R3A, RTL1, CDH20, SRCAP, PIP5KL1, HERC1, PCSK7, PPP1R16B, TBCD, MICALL2, MAGI1, CREB1, PLAC8L1, FZD8, MPND, SEMA6C, KIF26B, ITGAM,
RANBP2, MYOCD, RBBP5, ARID5B, LILRB3, LEF1, MLXIP, CDH4, ZNF792, LOC342541, HRNR, CC2D1B, MYO16, ITPR1, RRM1, FCGBP, AMER2, MTCL1, DRC7, RTCA, RIPK1, CES5A, DNAJB1, UNC5CL, EEF2K,
OR2A1, PKDREJ, SCN5A, TMPPE, RTTN, SLFN12, MDN1, DYNC1H1, PLEKHO2, KIR3DL3, TNPO3, SSR2, PTK7, BTNL3, PCDHB10, PORCN, COX18, RNGTT, ATP13A1, RBCK1, LTB4R2, PMP22, TRIM9, IQCC, TPTE2,
KMT2C, ZFYVE26, LEMD1, NEB, RXYLT1, PRSS12, HECTD1, SPATA31D1, SYK, SNCAIP, ADAM21, POLR1E, SETD2, RFTN1, FOXR2, ARPC1B, CLCN1, PCDHB14, DUOX2, PDE4DIP, NOVA1, STON2, SHANK2, BRS3, OR1G1,
S100A7P3, ZSWIM2, OXNAD1, RFX4, LILRA1, MUC4, GCNT2, APOL2, DGKI, SETD1B, ARL11, TTN, SH3TC2, ELAPOR2, CTDP1, TSSK3, KIAA0319, GCG, KATNAL1, TJP2, MROH7, PCK2, DOCK4, SSX2IP, CNTNAP3B,
LRP12, LRIG3, PYGM, SPDYC, CSN2, ADGRB2, GUSB, UBR2, ABCA9, WNT11, PAQR8, ZNF831, DISP3, SEMA3A, ZNF417, NBEA, MYO5C, OR51F1, SMC3, TKFC, GCC1, KPNA3, DDX42, CCDC39, PBRM1,
ASAP1, TNIK, DMD, MUC12, USH2A, OR2T2, RTN4, ITIH3, TMEM270, LAMB2, AMER3, STEAP4, DCHS1, LILRA6, MSI1, FLG, RAB4A, TMEM212, PROS1, FGF7, ANXA11, ZFYVE9, KIR2DL1, ARL6IP5, RALGAPA2,
AP1M2, IL1RAPL2, VN1R4, UBL7, LRP2BP, ZNF208, TUT4, GDPD2, RBM27, HEPHL1, BMP8A, NTNG2, GPATCH2, CNGA3, MTARC1, COQ9, EXOC7, ZNF35, RB1, TATDN1, MAP3K9, SLC35B4, OVCH2, BIRC7, ZNF729,
ZNF292, MKNK2, SPTA1, DST, ETNK1, ATP13A3, POU6F2, MYH7, IFNA4, ZNF266, CAV3, SPNS3, GLIS3, ZFHX2, NBPF10, SI, DGAT2L7P, ASXL1, HIPK1, OR2AG1, CDYL2, PRB4, FLT1, RRN3, MUC16,
INTS4, PM20D1, NOTCH2NLA, CD300LD, PTEN, RBM46, STK24, NUTM2G, RIMS2, ZNF423, PON1, ZNF486, HLA-G, OR2S2, TRPM6, ERP27, ASTN1, VWA8, MAGEE2, SOX9, NRG2, CLCN3, RNF40, CHRM2, ZNF816,
KIF9, PPL, CLCNKB, ALAS2, TSPAN1
